Organism: Homo sapiens
Source: miEAA, GO Annotations indirect mature

microRNAs (41):
hsa-miR-105-5p hsa-miR-134-5p hsa-miR-151a-3p hsa-miR-151a-5p hsa-miR-151b hsa-miR-1538 hsa-miR-186-5p hsa-miR-211-3p hsa-miR-23a-3p hsa-miR-27b-5p hsa-miR-3118 hsa-miR-329-3p hsa-miR-335-5p hsa-miR-342-3p hsa-miR-362-3p hsa-miR-3671 hsa-miR-375-3p hsa-miR-3941 hsa-miR-421 hsa-miR-423-5p hsa-miR-4285 hsa-miR-4453 hsa-miR-4499 hsa-miR-4538 hsa-miR-4709-5p
hsa-miR-4745-3p hsa-miR-4779 hsa-miR-4789-3p hsa-miR-5197-5p hsa-miR-548as-3p hsa-miR-548e-5p hsa-miR-603 hsa-miR-607 hsa-miR-6079 hsa-miR-665 hsa-miR-6857-3p hsa-miR-7845-5p hsa-miR-7853-5p hsa-miR-8485 hsa-miR-943 hsa-miR-96-5p

microRNA set: gamma-aminobutyric acid:sodium:chloride symporter activity (GO:0005332)
